GO term: tRNA 5'-leader removal
Species: Danio rerio
Database: Gene Ontology annotations
Description: Generation of the mature 5'-end of the tRNA, usually via an endonucleolytic cleavage by RNase P.
Identifier: GO:0001682
Synonyms: tRNA 5' leader removal
Parent terms: is a tRNA 5'-end processing
Aspect: biological process
Evidence codes: IBA biological aspect of ancestor; IEA electronic annotation; ISS sequence or structural similarity

Genes annotated directly (7):
- rpp25a (ribonuclease P/MRP subunit p25, a): involved in, IBA
- rpp14 (ribonuclease P/MRP 14 subunit): involved in, IEA
- rpp25b (ribonuclease P/MRP subunit p25, b): involved in, IBA
- pop1 (POP1 homolog, ribonuclease P/MRP subunit): involved in, IEA
- prorp (protein only RNase P catalytic subunit): involved in, IBA
- rpp38 (ribonuclease P/MRP 38 subunit): involved in, IEA; IBA
- pop5 (POP5 homolog, ribonuclease P/MRP subunit): involved in, IEA; ISS
